Organism: Homo sapiens
Source: Enrichr library ARCHS4 TFs Coexp
Set type: genes whose expression correlates most with the named gene across public RNA-seq samples
Resource: http://amp.pharm.mssm.edu/archs4

Genes (299):
ABCA9, ABCC13, AC008072.1, AC009299.4, AC010091.1, AC024560.3, AC068279.3, AC079753.4, ACOT11, ACSF3, ADAM32, ADAMTSL3, ADGRF2P, ADI1, AKR1B15, AL023806.1, AL354822.1, ALG11, ALPK1, ANKEF1, ANKLE1, ANKRD18DP, ANKRD20A19P, ANKRD20A3P, ANKRD20A5P,
ANKRD20A8P, ANKRD36BP2, AP002962.1, APOL4, APOL6, ARHGAP28, ARL17A, ASB3, ASB4, ASPA, ASTN2, ATP10B, ATP5F1AP10, ATP9B, ATXN3, B4GALNT2, BEND6, BLOC1S6, BMS1P17, BX004987.1, C12orf60, C12orf76, C18orf63, C4BPB, C4orf17,
C4orf36, CALHM5, CAPS2, CCDC122, CCDC125, CCDC144A, CCDC144BP, CCDC144NL, CCDC148, CCDC169, CCDC171, CCDC30, CCNYL2, CECR7, CEP43, CFAP54, CFAP69, CFL1P1, CFLAR, CHIA, CHMP1B2P, CHRNA2, CLN5, CMSS1, CNTNAP3B,
CRYBB2P1, CSTPP1, CTD-2311M21.2, CTD-2554C21.2, CYB5R4, CYB5R5, CYP3A5, CYP46A1, CYSLTR1, DDHD1, DELEC1, DNAJC10, DNM1P51, DPY19L2P2, DYNAP, EFCAB12, EFCAB3, EFCAB6, EFHC1, ELOC, EPB41L4A, EPPIN, ERVW-1, FAM111B, FAM135B,
FAM169BP, FAM228B, FAM241A, FAM47E, FBXO15, FCRL5, FGF13, FGGY, FNTA, FOXL2NB, FRK, FSIP2, FTO, FYB2, GADL1, GALR1, GH1, GLIPR1L2, GNRHR2, GOLGA2P11, GOLGA2P5, GOLGA8CP, GPR137C, GSTM2, GSTO2,
HELB, HEMK2, HERC2P4, HLA-DQA1, HLA-L, HNRNPA1P54, HSD17B2, HTN1, HTN3, HTR4, HTRA4, IGFL4, IL1RAP, INO80C, INTU, IQCF3, ITPRID1, KATNAL2, KCNB1, KCNE4, KCNJ5, KCNV1, KIAA1328, KIAA2012, KIR3DX1,
KLF8, KLRD1, KPNA5, KYNU, LCLAT1, LCN15, LDHAL6CP, LECT2, LHFPL5, LINC00680, LINC02898, LTO1, MAB21L3, MC2R, MCF2L2, MCFD2, MED9, MIPOL1, MORC4, MPP4, MRPS5, MTCO1P1, MTCO3P39, MTRFR, MYLK3,
MYORG, NEDD4, NEGR1, NFX1, NOPCHAP1, NPAP1, NXNL2, ODF2L, OLA1P3, OPRM1, OR11A1, OR2A9P, PARP15, PATE4, PCDHA4, PCSK5, PEAK1, PGBD2, PGM5, PGM5P2, PKD1L1, POTEC, POU5F2, PPIAL4G, PRDM5,
PRDM7, PUS7L, RASEF, RDH16, REDIC1, REL, REXO1L1P, RGSL1, RILPL2, RP11-10O17.1, RP11-124L9.2, RP11-153M7.3, RP11-241F15.3, RP11-307A17.2, RP11-308D16.2, RP11-321E2.2, RP11-381O7.3, RP11-432M8.5, RP11-453N18.1, RP11-455G16.1, RP11-47I22.4, RP11-484L7.2, RP11-526A4.1, RP11-536C10.3, RP11-574M7.1,
RP11-726G1.1, RP11-749H20.3, RP11-822E23.6, RP11-9J18.1, RP5-1063M23.3, RPAP2, RPS4XP5, SCART1, SCN10A, SETMAR, SFT2D2, SHC4, SHISA9, SLC14A2, SLC22A20P, SLC22A25, SLC9D1, SLFN12L, SNX18P3, SOD2, SPATA6L, SPTLC3, SRD5A1, STARD8, STK3,
STK33, SUCLG2P4, SULT1B1, SULT1C5P, SUMF1, SZT2, TBC1D29P, TBC1D3P5, TCAF2, TCTN1, TEX35, TEX9, TIGD1, TMC2, TMC3, TMEM182, TMEM212, TOGARAM2, TPH2, TPRXL, TPTEP1, TRAPPC3L, TRIM4, TTC34, TTC7B,
UNC80, UTS2B, VNN3P, WDPCP, WHAMMP2, WHAMMP3, WTIP, XAF1, XRCC2, ZC3H11D, ZDHHC15, ZNF280D, ZNF333, ZNF365, ZNF37A, ZNF37BP, ZNF445, ZNF471, ZNF480, ZNF519, ZNF562, ZNF670-ZNF695, ZNF780A, ZSCAN30

Gene list: FOXD4L5 human tf ARCHS4 coexpression
